nuclear type mitochondrial complex I deficiency 11
Homo sapiens, Alliance of Genome Resources disease annotations

A nuclear type mitochondrial complex I deficiency that has material basis in homozygous or compound heterozygous mutation in the NDUFAF1 gene on chromosome 15q15.1.

Identifier: DOID:0112089
Synonyms: MC1DN11; NDUFAF1-related condition
Parent terms: is a autosomal recessive disease; is a nuclear type mitochondrial complex I deficiency
Evidence codes: IAGP association of genotype and phenotype

Associated genes (1):
- NDUFAF1 (NADH:ubiquinone oxidoreductase complex assembly factor 1): implicated, IAGP
